Set: PMC10205041-Table1.doc-0-ADNP ADNP
Species: Homo sapiens
Database: Enrichr library Rummagene transcription factors
Study: PMC10205041
Set type: gene sets mined from supplementary tables of open-access papers
Resource: https://rummagene.com/

Genes (36):
ANKH, ATRIP, CCN6, CDKN1C, CLCN7, COL17A1, CROT, DSP, EP300, FLNA, GJB4, GRIP1, HSPG2, IL17RA, KAT6B, KMT2D, LEF1, LYSMD4, MMP9, NDN, OBSL1, PEX6, PLXNB2, PTCH1, RELT,
SACK1H, SATB2, SLC24A4, SMOC2, SPECC1L, TBX2, TGFBR1, TRIP11, USH2A, WHRN, ZNF878
